bipolar dendrite neuron
Drosophila melanogaster, Alliance of Genome Resources curated wild-type expression

Sensory neuron with bipolar dendrites that grow in opposite directions without major side branches. These neurons are located inside the body and are often associated with muscles.

Identifier: FBbt:00005212
Parent terms: is a multidendritic neuron
Child terms with annotated genes: abdominal intersegmental bidendritic neuron isbp (4); abdominal ventral bipolar dendrite neuron vbd (3); dorsal bipolar neuron dbp (9)

Genes expressed here (11):
- abd-A (abdominal A): (embryonic stage 16, immunohistochemistry) PMID:17437999
- ImpL2 (Ecdysone-inducible gene L2): (embryonic stage 17, RNA in situ) PMID:8306886; (embryonic stage 15, RNA in situ) PMID:8306886; 3 more
- Fas2 (Fasciclin 2): (embryonic stage 15, in situ reporter) PMID:2509189
- 5-HT1B (5-hydroxytryptamine (serotonin) receptor 1B): (embryonic stage 17, transcript expression) PMID:1310937; (embryonic stage 16, transcript expression) PMID:1310937
- smid (smallminded): (adult stage, in situ reporter) PMID:8788252
- Ubx (Ultrabithorax): (embryonic stage 16, immunohistochemistry) PMID:17437999
- homer (homer): (embryonic stage 14, RNA in situ) PMID:11784787; (embryonic stage 16, RNA in situ) PMID:11784787; 5 more
- repo (reversed polarity): (embryonic stage, immunohistochemistry) PMID:7768175
- Abd-B (Abdominal B): (embryonic stage 16, immunohistochemistry) PMID:17437999
- CG15203 (uncharacterized protein): (embryonic stage 17, RNA in situ) PMID:18028914
- Tmc (Transmembrane channel-like): (larval stage, in situ reporter) PMID:27298354

Further genes annotated to more specific terms (14):
bon bun ChAT ct dar1 dimm gcm nompC nub pdm2 Piezo RluA-1 robo1 side-VI
